Set: TG(20:3n6/o-18:0/22:5(7Z,10Z,13Z,16Z,19Z))
Species: Homo sapiens
Database: Harmonizome dataset HMDB Metabolites of Enzymes
Link: http://www.hmdb.ca/metabolites/HMDB54010
Set type: metabolite
Association: protein-metabolite associations by manual literature curation
Measurement: association by literature curation

Genes (34):
SLC27A1, PNPLA3, MTTP, LIPA, LIPE, PLB1, PNLIPRP2, DGAT2, CES1, APOC3, MOGAT1, APOA4, LIPC, P4HB, CEL, CPT2, APOA1, MGLL, PNLIP, PNPLA4, MOGAT3, MOGAT2, CPT1B, APOA5, DGAT1,
APOB, LIPF, PNLIPRP1, LPL, CPT1A, CD36, APOE, CETP, LIPG
